Cell type: Endothelial cell, Intervertebral disc
Species: Homo sapiens
Database: CellMarker 2.0
Cell Ontology: CL:0000115
Papers: Immunohistochemical detection of Schwann cells in innervated and vascularized human intervertebral discs. Spine 2001 (PMID 11725235) | Temporo-spatial distribution of blood vessels in human lumbar intervertebral discs. European spine journal : official publication of the European Spine Society, the 2006 (PMID 16947015) | The presence and absence of lymphatic vessels in the adult human intervertebral disc: relation to disc pathology. Skeletal radiology 2009 (PMID 19727710) | Formation of lamellar cross bridges in the annulus fibrosus of the intervertebral disc is a consequence of vascular regression. Matrix biology : journal of the International Society for Matrix Biology 2011 (PMID 21504791) | Increased expression of netrin-1 and its deleted in colorectal cancer receptor in human diseased lumbar intervertebral disc compared with autopsy control. Spine 2012 (PMID 22588384) | Spatially defined single-cell transcriptional profiling characterizes diverse chondrocyte subtypes and nucleus pulposus progenitors in human intervertebral discs. Bone research 2021 (PMID 34400611)
Tissue: Intervertebral disc
Condition: normal

Marker genes (6):
- ENG (endoglin): experiment (PMID 34400611)
- CDH5 (cadherin 5): experiment (PMID 34400611)
- CD34 (CD34 molecule): experiment (PMID 11725235, 22588384, 34400611)
- LYVE1 (lymphatic vessel endothelial hyaluronan receptor 1): reported as LYVE-1; experiment (PMID 19727710)
- Podoplanin: experiment (PMID 19727710)
- PECAM1 (platelet and endothelial cell adhesion molecule 1): reported as CD31; experiment (PMID 16947015, 21504791, 34400611)
